microRNA set: GIT1
Species: Homo sapiens
Database: miEAA, NPInter mature

microRNAs (13):
hsa-miR-105-3p hsa-miR-129-2-3p hsa-miR-187-3p hsa-miR-2052 hsa-miR-300 hsa-miR-381-3p hsa-miR-425-3p hsa-miR-431-3p hsa-miR-493-3p hsa-miR-514b-3p hsa-miR-574-3p hsa-miR-668-3p hsa-miR-888-3p
